Gene set: zic1
Species: Danio rerio
Database: FishEnrichr library GO Molecular Function 2018
Set type: genes annotated to a Gene Ontology molecular function

Genes (56):
ascl1a, ascl1b, barx1, barx2, her1, her2, her4.1, her5, her7, her8, hes1, hes2, hes3, hes4, hes6, hnf1ba, hoxb2a, hoxc3a, hoxc4a, hoxd3a, hoxd4a, LOC100330167, LOC100538196, LOC101886047, LOC101887036,
nfyba, nfybb, nr4a2a, nr4a2b, pdx1, pitx1, pitx2, pitx3, pparda, ppardb, si:ch73-266f23, si:dkey-10f23, si:dkey-111k8, si:dkey-18a10, tbp, tfap2a, tfap2b, tfap2c, tfap2d, tfap2e, thraa, thrab, thrb, zgc:112977, zgc:163077,
zgc:174263, zic3, zic4, zic5, zic6, znf569l
